# Rvs161p-Rvs167p complex

Organism: Candida albicans SC5314
Source: Gene Ontology annotations
Aspect: cellular component
Evidence codes: IBA biological aspect of ancestor

A protein complex that is involved in endocytosis in the yeast S. cerevisiae.

Genes annotated directly: part of, IBA (5):
CAALFM_C108840WA, CAALFM_C207640WA, RVS161, RVS162, RVS167

Identifier: GO:1990528
Parent terms: is a protein-containing complex
